GO term: farnesylcysteine lyase activity
Species: Arabidopsis thaliana
Database: Gene Ontology annotations
Description: Catalysis of the reaction: S-[(2E,6E)-farnesyl]-L-cysteine + O2 + H2O = (2-trans,6-trans)-farnesal + L-cysteine + H2O2.
Identifier: GO:0102149
Parent terms: is a prenylcysteine oxidase activity
Aspect: molecular function
Evidence codes: EXP inferred from experiment; IEA electronic annotation

Genes annotated directly (1):
- FCLY (farnesylcysteine lyase): enables, EXP PMID:17425716; IEA
